Organism: Rattus norvegicus
Source: miEAA, miRBase Seed family mature

microRNAs (1):
- rno-miR-3572

microRNA set: UACACUU
